# nucleobase-containing compound kinase activity

Organism: Macaca mulatta
Source: Gene Ontology annotations
Aspect: molecular function
Evidence codes: IEA electronic annotation

Catalysis of the transfer of a phosphate group, usually from ATP or GTP, to a nucleobase, nucleoside, nucleotide or polynucleotide substrate.

Genes annotated directly: enables, IEA (11):
- A0A5F8A4Z4
- AK1 (adenylate kinase 1)
- AK2 (adenylate kinase 2)
- AK3 (adenylate kinase 3)
- AK4 (adenylate kinase 4)
- AK5 (adenylate kinase 5)
- AK7 (adenylate kinase 7)
- AK8 (adenylate kinase 8)
- AK9 (adenylate kinase 9)
- CMPK1 (cytidine/uridine monophosphate kinase 1)
- F7GWL3

Further genes annotated to more specific terms (28):
- CASK (calcium/calmodulin dependent serine protein kinase)
- GUK1 (guanylate kinase 1)
- NME9 (NME/NM23 family member 9)
- UCK1 (uridine-cytidine kinase 1)
- NME6 (NME/NM23 nucleoside diphosphate kinase 6)
- NT5C2 (5'-nucleotidase, cytosolic II)
- NME5 (NME/NM23 family member 5)
- NME2 (NME/NM23 nucleoside diphosphate kinase 2)
- DGUOK (deoxyguanosine kinase)
- DTYMK (deoxythymidylate kinase)
- ADK (adenosine kinase)
- NOL9 (nucleolar protein 9)
- DCK (deoxycytidine kinase)
- DECR2 (2,4-dienoyl-CoA reductase 2)
- UCKL1 (uridine-cytidine kinase 1 like 1)
- NME3 (NME/NM23 nucleoside diphosphate kinase 3)
- TK1 (thymidine kinase 1)
- NME7 (NME/NM23 family member 7)
- AK6 (adenylate kinase 6)
- CMPK2 (cytidine/uridine monophosphate kinase 2)
- PNKP (polynucleotide kinase 3'-phosphatase)
- MPP1 (MAGUK p55 scaffold protein 1)
- N4BP2 (NEDD4 binding protein 2)
- UCK2 (uridine-cytidine kinase 2)
- NME1 (NME/NM23 nucleoside diphosphate kinase 1)
- NME4 (NME/NM23 nucleoside diphosphate kinase 4)
- TK2 (thymidine kinase 2)
- CLP1 (cleavage factor polyribonucleotide kinase subunit 1)

Identifier: GO:0019205
Parent terms: is a kinase activity
Child terms with annotated genes: nucleoside diphosphate kinase activity (18); deoxynucleoside kinase activity (5); nucleoside kinase activity (5); nucleoside triphosphate adenylate kinase activity (3); deoxynucleoside phosphate kinase activity, ATP as phosphate donor (6); nucleoside monophosphate kinase activity (16); nucleoside phosphotransferase activity (1); polynucleotide 5'-hydroxyl-kinase activity (4)
